# forelimb morphogenesis

Organism: Bos taurus
Source: Gene Ontology annotations
Aspect: biological process
Evidence codes: IEA electronic annotation

The process in which the anatomical structures of the forelimb are generated and organized. The forelimbs are the front limbs of an animal, e.g. the arms of a human.

Genes annotated directly (1):
- NIPBL (NIPBL cohesin loading factor): involved in, IEA

Further genes annotated to more specific terms (3):
- OSR1 (odd-skipped related transcription factor 1)
- TFAP2A (transcription factor AP-2 alpha)
- VPS54 (VPS54 subunit of GARP complex)

Identifier: GO:0035136
Parent terms: is a limb morphogenesis
Child terms with annotated genes: embryonic forelimb morphogenesis (3); post-embryonic forelimb morphogenesis (1)
